ATP-dependent RNA helicase DDX5 (DDX5)
Therapeutic Target Database, clinical trial target

Gene: DDX5
Synonyms: RNA helicase p68; Probable ATP-dependent RNA helicase DDX5; HLR1; HELR; G17P1; DEAD box protein 5
EC number: EC 3.6.4.13
Function: Binds to the tau pre-mRNA in the stem-loop region downstream of exon 10. The rate of ATP hydrolysis is highly stimulated by single-stranded RNA. Involved in transcriptional regulation; the function is independent of the RNA helicase activity. Transcriptional coactivator for androgen receptor AR but probably not ESR1. Synergizes with DDX17 and SRA1 RNA to activate MYOD1 transcriptional activity and involved in skeletal muscle differentiation. Transcriptional coactivator for p53/TP53 and involved in p53/TP53 transcriptional response to DNA damage and p53/TP53-dependent apoptosis. Transcriptional coactivator for RUNX2 and involved in regulation of osteoblast differentiation. Acts as transcriptional repressor in a promoter-specific manner; the function probably involves association with histone deacetylases, such as HDAC1. As component of a large PER complex is involved in the inhibition of 3' transcriptional termination of circadian target genes such as PER1 and NR1D1 and the control of the circadian rhythms. Involved in the alternative regulation of pre-mRNA splicing; its RNA helicase activity is necessary for increasing tau exon 10 inclusion and occurs in a RBM4-dependent manner.

Drugs by highest clinical status
Phase 2: RX-5902 (modulator)
